microRNA set: GO0005003 ephrin receptor activity
Species: Mus musculus
Database: miEAA, miRWalk GO mature

microRNAs (10):
- mmu-miR-7b-5p
- mmu-miR-149-5p
- mmu-miR-181a-5p
- mmu-miR-340-5p
- mmu-miR-34b-5p
- mmu-let-7b-5p
- mmu-miR-541-5p
- mmu-miR-30e-5p
- mmu-miR-17-5p
- mmu-miR-26a-5p
